Organism: Homo sapiens
Source: Enrichr library GO Biological Process 2026
Set type: genes annotated to a Gene Ontology biological process
Resource: http://www.geneontology.org/

Genes (20):
ABHD12, ABHD12B, ABHD16A, ABHD16B, ALDH4A1, CHAC1, CHAC2, DIO1, DIO2, DIO3, DPEP1, GGACT, GGT1, GGT5, GGT7, GOT2, HOGA1, OPLAH, PCYOX1, PRODH

Set: Modified Amino Acid Catabolic Process (GO:0042219)
